# centrosome cycle

Organism: Canis lupus familiaris
Source: Gene Ontology annotations
Aspect: biological process
Evidence codes: IBA biological aspect of ancestor; IEA electronic annotation

The cell cycle process in which centrosome duplication and separation takes place. The centrosome cycle can operate with a considerable degree of independence from other processes of the cell cycle.

Genes annotated directly (2):
- HAUS5 (HAUS augmin like complex subunit 5): involved in, IEA; IBA
- NEK2 (NIMA related kinase 2): involved in, IBA

Genes annotated directly: involved in, IEA (20):
- CEP68 (centrosomal protein 68)
- SDCCAG8 (SHH signaling and ciliogenesis regulator SDCCAG8)
- CEP44 (centrosomal protein 44)
- HAUS2 (HAUS augmin like complex subunit 2)
- CDK5RAP2 (CDK5 regulatory subunit associated protein 2)
- CHD3 (chromodomain helicase DNA binding protein 3)
- HAUS1 (HAUS augmin like complex subunit 1)
- UVRAG (UV radiation resistance associated)
- PLK1 (polo like kinase 1)
- NUP62 (nucleoporin 62)
- XRCC2 (X-ray repair cross complementing 2)
- PCLAF (PCNA clamp associated factor)
- UXT (ubiquitously expressed prefoldin like chaperone)
- HAUS6 (HAUS augmin like complex subunit 6)
- SSX2IP (SSX family member 2 interacting protein)
- HAUS8 (HAUS augmin like complex subunit 8)
- AURKA (aurora kinase A)
- PCM1 (pericentriolar material 1)
- LOC475831 (myomegalin-like)
- CKAP5 (cytoskeleton associated protein 5)

Genes annotated directly: involved in, IBA; IEA (8):
- CROCC (ciliary rootlet coiled-coil, rootletin)
- PDE4DIP (phosphodiesterase 4D interacting protein)
- PARD6B (par-6 family cell polarity regulator beta)
- KIAA1614 (KIAA1614)
- HEPACAM2 (HEPACAM family member 2)
- PARD6G (par-6 family cell polarity regulator gamma)
- SEH1L (SEH1 like nucleoporin)
- PARD6A (par-6 family cell polarity regulator alpha)

Further genes annotated to more specific terms (37):
A0A8I3NMZ8, A0A8I3P4P5, BRSK1, C2CD3, CCDC102B, CCDC57, CCP110, CDK2, CEP135, CEP152, CEP250, CEP295, CEP63, CEP72, CEP85, CETN1, CETN2, CETN4, CNTLN, CNTROB, CPAP, CTNNB1, DCTN1, DEUP1, ITGB1BP2,
KIAA0753, NDE1, NDEL1, NIN, PLK4, POC5, RTTN, SAC3D1, SASS6, SGO1, WDR62, WDR90

Identifier: GO:0007098
Synonyms: centrosome organisation; centrosome organization
Parent terms: is a cell cycle process; is a microtubule organizing center organization
Child terms with annotated genes: centriole-centriole cohesion (11); regulation of centriole-centriole cohesion (3); centrosome duplication (31); centrosome separation (7)
